# G protein-coupled purinergic nucleotide receptor signaling pathway

Organism: Rattus norvegicus
Source: Gene Ontology annotations
Aspect: biological process
Evidence codes: IDA direct assay; IEA electronic annotation

A G protein-coupled receptor signaling pathway initiated by an extracellular purine nucleotide binding to its receptor, and ending with the regulation of a downstream cellular process.

Genes annotated directly (3):
- Adora1 (adenosine A1 receptor): involved in, IDA PMID:11390975
- P2ry1 (purinergic receptor P2Y1): involved in, IDA PMID:11390975; IDA (occurs in cerebral cortex neuron) PMID:20847060
- P2ry2 (purinergic receptor P2Y2): involved in, IDA PMID:11390975

Genes annotated directly: involved in, IEA (9):
Gpr87, Gpr34, Gpr171, P2ry13, Ptafr, P2ry4, P2ry14, P2ry12, P2ry6

Identifier: GO:0035589
Synonyms: G-protein coupled purinergic nucleotide receptor signaling pathway; G-protein coupled purinergic nucleotide receptor signalling pathway; P2Y receptor signaling pathway
Parent terms: is a purinergic nucleotide receptor signaling pathway
